# HMGA2 (high mobility group AT-hook 2)

Organism: Homo sapiens
Source: ChEA3 tissue library, adipose
Content: genes co-expressed with the factor in samples of this tissue

Co-expressed genes (300):
PHLDA1 NT5E CDCP1 SLC35F2 GPR68 RPSAP52 STC1 SH2D5 HS3ST3A1 STEAP1B CNIH3 SYNJ2 RIN1 GDNF GPRIN1 FJX1 PMAIP1 EREG FOSL1 IFNE TMEM158 CLDN11 E2F7 RAI14 TUBB3
SIPA1L3 LIMK1 TPBG CIP2A FOXQ1 DCBLD2 TFPI2 NCS1 NIBAN2 CEP170 HMGA1 SACK1G RP11-404P21.8 PLEK2 FOXL1 SPDL1 HAS2 COL7A1 STX1A MSANTD3 ITGA5 ELOVL4 NAGS GALNT6 CEND1
GJA3 CLIP2 CAMK1G CDC25A CXCL6 SEMA7A EVA1A NRG1 ANPEP UCN2 INSYN2B SERPINB8 STEAP3 KIF18A MMP10 IL11 PFKP RND3 AHRR PDLIM4 BDKRB1 TNFRSF12A POLR3A PLAU FAM180A
IL12A CKAP4 WNT5A ARSJ MFSD2B ATP2B1 PLIN3 GFPT2 CSMD2 SSR3 SLC35E4 CHRNA9 CXCL1 TAGLN3 MYO1B FLNC SLC6A15 IFNWP19 RFX8 PCDHGC5 LRRC59 ADAMTSL1 NKAIN1 MMP14 MTCL1
C10orf55 ADAMTS14 SRPK1 CBARP ZNF280A IGF2BP3 SLC9A7 MAP4K4 SACS POLQ RGMB ETV1 BRCA2 PANX1 PLEKHN1 IL1A LTBP1 PTGS2 SERPINB2 FHOD3 WTAPP1 CXCL3 CALR VARS1 BRIP1
CSF2 GNPNAT1 MEAK7 AC098614.2 TSPAN5 IL13RA2 PRKCA UCK2 SMS HSPH1 KCTD17 IL1B KNL1 KIAA1549L DOCK10 SERPINA9 CIT FRMD5 CSF3 EPHB1 PSD3 CKAP2L APCDD1L IPO7 NEK10
POU2F2 PAMR1 ARHGAP11A TMEM233 COL13A1 PAQR3 ARSI TMEM132A PAICS TMEM132B IKBIP SKA3 CDCA4 AFP FSCN1 MMP3 CHEK1 GPR39 LMNB2 SPHK1 MMP1 FIBCD1 ACP7 PGAM1P7 WNT5B
MCFD2 NR0B1 NACC1 SSX2IP PLXNA1 LRRC17 CLGN UBE2S SLC7A1 CDCA2 UGDH VEGFC ARHGAP22 KIF14 TSHZ3 WDHD1 SCG5 QPCT BMAL2 PPAT FGF19 RAB3B LIF PPM1AP1 NEIL3
TTK ERCC2 FRMD6 ASPM SAMD15 NCAPG SEC61A1 KY HK1 IGF2BP2 ANKRD34A FERMT1 IL31RA CENPE FGF5 INHBA SERPINB4 AXL ADAMTS6 RP11-312J18.5 PLAUR RELL2 CXCL5 FBXO5 COL10A1
ACOD1 HS3ST3B1 TSR1 PSMD2 ZFP69B HPDL GLDC SPOCD1 RASSF8 TMEM171 RAN EXO1 ECT2 POLE2 ZWILCH TPM4 TLCD3A DBF4 CTPS1 WNT7B LRRC73 ETV5 SHCBP1 SEC14L2 EXT1
CANT1 GPSM1 SLC20A1 ATP8B2 ADORA2A RALGPS2 PLEC MAD2L1 MAP1A BUB1 MPP4 SEC24D ATP13A3 RAD51 UTP25 ERCC6L IL24 LMAN1 FANCB PFKM GLIS3 RAB11FIP5 GMPS LCE3D C8orf88
CLDN12 TOMM34 DEPDC1 SEPTIN9 PHLDA2 FZD1 TRAM2 WDR1 GAPDH ITGA2 NETO2 HMGA1P1 CCNE1 PRMT6 FN1 HIF1A ASPHD1 NAB2 STT3A HASPIN SDC1 SMIM21 CENPO PARPBP POPDC3
